Gene set: mmu-miR-540-5p
Species: Mus musculus
Database: Enrichr library TargetScan microRNA 2017
Set type: predicted targets of a microRNA
Resource: http://www.targetscan.org/

Genes (1611):
2900026A02Rik, Aadacl4, Aak1, Abca5, Abcb9, Dcc, Abcd2, Abcf2, Abcg5, Abcg8, Abhd13, Abhd5, Abi2, Ablim3, Acadm, Acbd4, Ace, Acer3, Acot13, Acsl5, Acsm5, Acta2, Actr1a, Acvr1b, Acvr2a,
Acvr2b, Adam10, Adam23, Adamts5, Adamts7, Adat1, Adcy10, Adcy5, Adcy6, Adcyap1r1, Adgrb3, Adgrl1, Adig, Adipor2, Adra1a, Afap1, Aff4, Agap2, Agfg2, Aif1, Aif1l, Ak1, Ak2, Ak4, Akap5,
Akirin1, Akt2, Aldh7a1, Alg10, Alkbh4, Amotl2, Anapc16, Ankrd10, Ankrd33b, Ankrd44, Ankrd49, Ankrd52, Anks1, Antxr1, Anxa2, Ap1g1, Ap1s3, Ap4e1, Apbb2, Api5, Apln, Aplp1, Apold1, Appbp2, Appl1,
Aqp1, Aqp3, Arap1, Arel1, Arfip2, Arhgap23, Arhgap44, Arhgef10, Arhgef10l, Arhgef3, Arid3b, Ark2c, Arl4a, Arl5a, Arl5b, Arl8b, Armc2, Arpc5, Arpp21, Arrb1, Arrdc4, Asb6, Asb9, Ascc3, Aspdh,
Asprv1, Astn1, Atat1, Atcay, Atg13, Atg16l1, Atg9a, Atg9b, Atm, Atosb, Atp13a1, Atp1a2, Atp2a1, Atp2b4, Atp6v0a1, Atp6v1a, Atp6v1g1, Atp8a1, Atrn, Atrx, Atxn1, Atxn10, Atxn1l, Atxn3, Awat1,
Awat2, B3galt6, B3gnt2, B4galt5, Bag1, Bbof1, Bcan, Bcl2l13, Bcl7c, Bclaf1, Bdp1, Bend3, Bhmt, Bloc1s6, Bmp1, Bmp8a, Bmp8b, Bmpr2, Bnc2, Borcs5, Borcs6, Bpnt2, Brf2, Brinp1, Brms1l,
Brpf1, Brpf3, Brwd3, Btbd6, Btg1, Btrc, C10ORF105, C11ORF87, C11ORF88, C11ORF95, C12ORF74, C16ORF45, C16ORF54, C16ORF58, C16ORF82, C18ORF63, C1galt1, C1ORF115, C1ORF216, C1ORF226, C1rl, C20ORF194, C21ORF2, C2cd2l, C3ORF62,
C3ORF70, C5ORF22, C5ORF30, C5ORF51, C6ORF106, C6ORF120, C8ORF82, C9orf72, Cab39, Cables2, Cabp5, Cabp7, Cacna1c, Cacna1e, Cacnb4, Cacng2, Cacng4, Cacul1, Cadm2, Cadps2, Caln1, Camk2g, Camta1, Capn5, Capzb,
Card10, Card14, Catsperg2, Cbarp, Cbl, Ccdc178, Ccdc190, Ccdc71l, Ccdc85c, Ccdc88c, Ccdc97, Ccnd1, Ccng2, Ccnt2, Cd19, Cd209a, Cd38, Cd4, Cd47, Cd74, Cd96, Cdan1, Cdc42se1, Cdh15, Cdh7,
Cdk16, Cdk18, Cdk19, Cdkl2, Cdkn1a, Cdon, Cdyl, Cebpz, Celf1, Celf2, Celf6, Cep350, Cep41, Cep68, Cep70, Cep85l, Cerkl, Cert1, CES3, Cfap263, Chac1, Chchd2, Chd4, Chd5, Chd6,
Chdh, Chic1, Chid1, Chl1, Chm, Chml, Chmp1b, CHRFAM7A, Chrna10, Chrna2, Chrna7, Chst10, Chst15, Chst3, Chst8, Churc1, Ciao2b, Cib2, Clcf1, Clcn7, Cldn10, Clec7a, Clmn, Clstn1, Cltb,
Cltc, CLTCL1, Clvs1, Cmc4, Cmpk1, Cmtm6, Cnih4, Cnot6l, Cnot7, CNTNAP5, Col4a4, Col5a1, Col5a3, Col6a3, Col6a5, Col6a6, Colq, Commd1, Commd6, Commd9, Cops2, Coro2b, Cox6a1, Coxfa4l2, Cpa5,
Cpeb3, Cpeb4, Cplx2, Cpped1, Cpsf6, Creb1, Crhbp, Crispld1, Crispld2, Crkl, Crocc, Crtc3, Csf1, Csnk1g3, Cspp1, Csrnp3, Csrp1, Ctbp1, Ctdspl2, Ctf1, Ctsd, CTSV, Cul3, Cux1, Cxadr,
Cxcl12, CXORF38, Cyb561d1, Cyb5r3, CYHR1, Cyld, Cyp46a1, Cyth3, Daam2, Dab2, Dact3, Dbh, Dbn1, Dbx2, Dcaf10, Dcaf12, Dcbld2, Dclk1, Dclk3, Dcp2, Dctn2, Dcun1d2, Dcx, Def8, Dennd10,
Dennd4b, Denr, Desi1, Desi2, Dgcr2, Dgcr8, Dgke, Dgkq, Dhcr24, Dhx33, Dhx8, Diablo, Diaph1, Dido1, Dipk1a, Disp2, Dleu7, Dlg5, Dmbx1, Dmpk, Dmtn, Dnajc11, Dnajc15, Dnajc24, Dnajc5g,
Dnm1l, Doc2a, Dph6, Dpp10, Dpy19l3, Drp2, Drc2, Drd2, Dsel, Dthd1, Dtna, Dtx3, Dtx4, Duox2, Dusp3, Dusp4, Dusp8, Dvl3, Dync1i1, Dyrk1b, E2f3, Ears2, Ebf2, Ecsit, Eda,
Edn3, Eef2k, Efemp1, Efna3, Efna5, Efr3a, Efr3b, Egln1, Egr2, Ehf, Ehhadh, Eif2ak1, Eif2s1, Eif4e2, Eif4e3, Eif4enif1, Eif4g3, Eif5, Eif5a2, Eif5b, Elavl3, Elavl4, Elk4, Elmod1, Elmod3,
Eloa, Elovl4, Eml5, Emp2, Enah, Endod1, Enkur, Enpp5, Entpd5, Eogt, Nbl1, Epb41l2, Epb41l4b, Epha5, Epn1, Eras, Erbb3, Erbb4, Erc1, Erc2, Esam, Espn, Esr1, Esr2, Esrp1,
Etnk2, Exd2, Exoc5, Exoc7, Extl3, Eya3, Ezh1, F11r, F8, Fabp3, Fads3, Faim2, Fam133b, Fam135a, Fam135b, Fam163a, Fam167a, Fam174b, Fam185a, Fam20b, Fam76b, Fam78b, Fat3, Faxc, Fbxl7,
Fbxo32, Fbxo36, Fbxo38, Fem1c, Fez2, Fgb, Fgd1, Fgd5, Fgf7, Fgfr1op2, Fhdc1, Ficd, Fkbp15, Fkbp5, Fktn, Flrt3, Fmnl3, Fmo2, Fn1, Fosb, Fosl1, Fosl2, Foxk2, Foxm1, Foxn1,
Foxn3, Foxp3, Foxp4, Foxs1, Frem2, Frmd4a, Frmd6, Frmpd4, Fstl1, Furin, Fxn, Fzd5, Fzd7, Gab2, GAB4, Gabra5, Gabra6, Gabrb2, Galc, Galnt16, Ganc, Gapt, Gas7, Gata1, Gatad2b,
Gatc, Gcnt4, Gdap1, Gdf6, Gdi1, Gfra1, Gfra3, Ghitm, Gigyf1, Gipc2, Gja5, Gjb6, Glce, Glis3, Glp1r, Glrx2, Cycs, Gm39501, Gmnc, Gnaq, Golga2, Golph3, Gpa33, Gpam, Gpank1,
Gpd1, Gprin1, Gps1, Gpsm1, Gria1, Gria3, Gria4, Grin2d, Grin3a, Grip2, Grk3, Grpel1, Grwd1, Gsdma, Gse1, Gtpbp1, Guca1b, Gzf1, H13, Habp2, Hbegf, Hcar1, Hdac8, Hdac9, Helz,
Hic2, Hif1an, Hikeshi, Hip1r, Hipk2, Hmgb3, Hoga1, Hook1, Hoxa5, Hoxb5, Hoxc11, Hoxd13, Hpse2, Hrh4, Hs3st4, Hsf5, Hspa4l, Htra3, Htt, Ier3, Ifi209, Ift54, Igf1r, Igfbp4, Igfbp6,
Igsf11, Igsf9b, Ikzf1, Ikzf3, Ikzf4, Il13ra1, Il24, Ina, Inava, Ing5, Inhbb, Inhbc, Ino80d, Insyn2a, Ints12, Ipo8, Ipo9, Iqgap1, Iqsec2, Iqsec3, Irag1, Irak2, Ireb2, Irf2bp2, Irf6,
Irgq, Isoc1, Isyna1, Itch, Itga2, Itga6, Itgam, Itgb3, Itih5, Itpr2, Jade1, Jade2, Jkamp, Kalrn, Kansl1l, Kat6b, Kazn, Kcmf1, Kcnab1, Kcnc1, Kcnc3, Kcnh1, Elk1, Kcnj16, Kcnj4,
Kcnj5, Kcnk3, Kcnma1, Kcnmb4, Kcnn3, Kcnq3, Kcns1, Kctd12, Kctd15, Kctd20, Kctd3, Kctd6, Kctd7, Kdm2a, Kdm5c, Kdm6b, Kdm7a, Kdsr, Khdc4, KIAA1324, Kif11, Kif15, Kif16b, Kitl, Klf13,
Klf3, Klhdc7b, Klhl20, Klhl23, Klhl3, Klhl9, Klk4, Kmo, Kmt2a, Kpna3, Kprp, Kremen2, Krt14, Krt77, KRTAP1-1, Ksr2, L2hgdh, L3mbtl1, L3mbtl4, Lacc1, Lamc3, Lamp1, Lamtor3, Laptm5, Large2,
Larp4b, Larp7, Lcor, Lcorl, Ldb3, Ldlrap1, Lhx6, Limd2, Lims2, Lin28a, LINC01600, Lipg, Litaf, Lix1, Llgl2, Lmo7, Lmx1b, Lnx2, Lox, Lpar1, Lpl, Lpxn, Lrch4, Lrguk, Lrit3,
Lrp2, Lrrc28, Lrrc56, Lrrc58, Lrrc8b, Lrrc8e, Lrrfip1, Lrrtm4, Ltb4r2, Ltbp2, Lyrm9, Mageh1, Magix, Mal, Maml1, Mamstr, Man2a1, Map2k1, Map2k4, Map2k7, Map3k11, Map3k15, Map3k2, Map3k9, Map4,
Map4k4, Map7d2, Map9, Mapda, Mapk10, Mapk12, Mapk14, Mapkbp1, Ebf3, Marchf1, Marchf3, Marchf7, Marf1, Matn3, Mbd6, Mblac2, Mbnl3, Mboat2, Mc1r, Mcc, Mcee, Mcfd2, Mcm6, Mctp2, Mcur1,
Mdga1, Mecr, Mef2a, Mef2c, Meioc, Metap1, Mettl8, Mex3a, Mfap5, Mfge8, Mfhas1, MFSD4B, Mfsd6, Mgat3, Mgll, Mical3, Mief1, Mier3, Mindy2, Mis18bp1, Mkrn3, Mkx, Mlf2, Mllt11, Mllt6,
Mmab, Mmachc, Mmp8, Mn1, Mob3c, Mon2, Morn4, Mphosph10, Mpp2, Mpped2, Mpzl2, Mr1, Mrfap1, Mrgbp, Mrpl18, Mrpl30, Mrps27, Msi1, mt-Tp, Mtf1, Mtfr2, Mtmr11, Mtmr12, Mtpap, Mturn,
Mtus2, Mxd3, Mxd4, Mxi1, Mycbp2, Myf6, Myh10, Mylk4, Myo15a, Myrf, Mysm1, N4bp2l1, Naa25, Naa30, Naa35, Naa50, Naaladl2, Nacc1, Nadk2, Nalf2, Nampt, Nanos1, Nars2, Natd1, Nav1,
Ncbp1, Ncr3-ps, Ncs1, Ncstn, Ndc1, Nde1, Ndst3, Ndufs1, Nebl, Necab3, Nek4, Neto1, Neurl1b, Neurog3, Nexmif, Nfat5, Nfia, Nfrkb, Nfyc, Nhlh1, Nhs, Nktr, Nkx2-4, Nkx2-9, Nkx3-1,
Nlgn2, Arc, Notch2, NOTCH2NL, Notum, Nptx1, Nr2c2, Nras, Nrp1, Nrsn2, Nrxn3, Nsd1, Nsd2, Nt5dc3, Ntf3, Ntn1, Ntrk3, Ntsr1, Nudt11, Nudt21, Nudt3, Nufip2, Nup58, Nxpe3, Obsl1,
Ola1, Olig1, Onecut2, Opa3, Ophn1, Oprk1, Oprm1, Orai2, Orc4, Osbpl3, Osbpl7, Osgin2, Osmr, Otud3, Otx1, Oxld1, P4hb, Pacsin1, Pafah2, Pagr1a, Pak2, Pald1, Papolb, Pappa2, Paqr3,
Paqr8, Parva, Pate3, Pax5, Pbdc1, Pbx3, Pcdh11x, PCDH11Y, Pcdh15, Pcdh7, Pcgf6, Pcsk6, Pcyt1b, Pcyt2, Pdcd11, Pdcd2, Pdcd4, Pde2a, Pde4d, Pde4dip, Pde7a, Pdgfra, Pdgfrb, Pdlim2, Pdlim3,
Pdlim5, Pdrg1, Pdzrn3, Pea15a, Peg3, Peli3, Pex19, Pex26, Pfdn5, Pfkfb3, Pgap1, Pgap6, Pgbd5, Pgk1, Pgm3, Phc3, Phf13, Phf20l1, Phlda1, Phox2a, Pi4k2a, Pi4kb, Pigk, Pik3ap1, Pik3c2b,
Pip4k2b, Pip5kl1, Pkhd1, Pknox1, Pla1a, Plaat5, Plag1, Plagl1, Plekha1, Plekha8, Plekhb1, Plekhf1, Plekhf2, Plekhg4, Plekhh1, Plekhh3, Plekhm1, Plekhm3, Plekho2, Plpp2, Plpp3, Plxna1, Plxna2, Pml, Pnldc1,
Pnpla7, Pofut1, Pogk, Pogz, Poldip3, Polr2f, Polr3h, Pom121, POM121C, Pomt2, Popdc1, Porcn, Pou2f1, Pou4f2, Ppara, Ppard, Ppargc1b, Ppcdc, Ppef2, Ppfia4, Ppip5k2, Ppm1b, Ppm1e, Ppm1h, Ppp1r13l,
Ppp1r16b, Ppp1r26, Ppp1r3b, Ppp2r1b, Ppp6c, Ppp6r3, Pptc7, Prdm12, Prdm15, Prdm2, Prima1, Prkab2, Prkar1b, Prkcb, Prkce, Prkcz, Prl3b1, Prlr, Prmt6, Prnd, Prnp, Prok2, Proser1, Prpf40a, Prps1,
Prr3, Prrt2, Prune2, Psd, Psd3, Psen1, Psmd7, Psme4, Ptafr, Ptar1, Ptbp1, Ptger3, Ptges2, Ptgr3, Ptms, Ptpdc1, Ptpn11, Ptpn20, Ptpn3, Ptprcap, Ptprm, Ptpro, Pura, Pmp22, Qki,
Qrich1, R3hdml, Rab10, Rab11fip5, Rab22a, Rab27b, Rab2b, Rab30, Rab37, Rab3il1, Rab6b, Rabif, Rabl3, Rac1, Racgap1, Rad51ap1, Rad51b, Radil, Rai14, Ralb, Ralgapa2, Ralgapb, Ralgps1, Raly, Rap1gap2,
Rap2a, Rapgef1, Rapgef6, Rasa1, Rasgef1a, Rasl10b, Rasl12, Rb1, Rbak, Rbbp9, Rbck1, Rbfox3, Rbm14, Rbm33, Rbm4, Rbm44, Rbms1, Rbmx2, Rc3h1, Rdx, Reep1, Rfxap, Rgl1, Rgmb, Rgs6,
Rgs7bp, Rhobtb2, Rhod, Rhoq, Rhou, Ric1, Ric3, Ric8b, Rilpl1, Rims1, Rims2, Rassf4, Rmnd5a, Rnaseh2c, Rnasel, Rnd2, Rnf112, Rnf144a, Rnf148, Rnf150, Rnf169, Rnf180, Rnf185, Rnf208, Rnf215,
Rnf40, Rnf44, Robo1, Romo1, Rora, Rpia, Rpp14, RPS10-NUDT3, Rps6ka2, Rps6ka6, Rps6kc1, Rras2, Rspo4, Rtl8a, Rtl8b, Rtn4rl1, Runx3, Ryr3, S100a10, S100pbp, S1pr3, Samd10, Sap30l, Sar1a, Saraf,
Sardh, Satb2, Sbk1, Sbno1, Sbspon, Sc5d, Scamp1, Scara5, Scfd2, Scml1, Scn2a, Scn3b, Scn4b, Scn7a, Scrn1, Scrt2, Scube3, Sdf4, Sdr42e1, Sec14l5, Sec16a, Sec24a, Sema3d, Sema4a, Sema5a,
Sema7a, Senp3, Septin8, Serinc4, Serpine1, Serpinf2, Sertad2, Sesn2, Setbp1, Setd7, Sez6l, Sf3b4, Sfrp4, Sftpa1, Sfxn2, Sgpl1, Sgpp1, Sgsm1, Sh2b1, Sh2d4a, Sh3bgrl3, Sh3pxd2a, Sh3rf3, Sh3tc2, Sh3yl1,
Shank1, Shisa6, Shisa9, Shisal1, Shq1, Shroom2, Sigmar1, Sik2, Sirt2, Slain1, Slc11a2, Slc13a5, Slc16a1, Slc16a14, Slc17a2, Slc17a8, Slc1a1, Slc23a1, Slc24a2, Slc24a4, Slc25a34, Slc25a53, Slc26a1, Slc26a9, Slc2a3,
Slc2a8, Slc30a3, Slc30a8, Slc35a2, Slc35e2, SLC35E2B, Slc35f1, Slc36a1, Slc37a3, Slc38a1, Slc39a14, Slc46a1, Slc4a4, Slc66a3, Slc6a6, Slc6a8, Slc7a10, Slc7a11, Slc7a2, Slc8a1, Slc9a1, Slc9a5, Slc9a9, SLCO1A2, Smad2,
Smap2, Smc1a, Smc2, Smcr8, Smim3, Smim5, Smo, Smox, Smpdl3b, Smyd1, Snai1, Snapc1, Sned1, Sntb1, Sntn, Snx15, Snx32, Socs4, Sorbs1, Sorcs1, Sorcs2, Sorcs3, Sord, Sox11, Sox6, Sp1,
Sp6, Spag5, SPATA12, Spata6l, Spin1, Spire1, Spock1, Spock2, Sppl3, Sprr3, Sptb, Sptlc2, Src, Srcap, Srcin1, Srek1, Srgap1, Srgap2, Srgap3, Srrm1, Srsf10, Srsf11, Ss18l1, Ssc4d, Ssr1,
St8sia1, Stat5a, Stat5b, Stimate, Stk26, Stk32b, Stk32c, Stk35, Stk38, Stk38l, Stk39, Stmn3, Stom, Stx12, Stx1a, Stx1b, Stx3, Stx6, Stx7, Stxbp4, Stxbp5, Stxbp5l, Sufu, Supt4a, Supt7l,
Suz12, Sv2a, Syce1, Sycp2l, Syk, Syn2, Syncrip, Syngr3, Synj2bp, Synpo, Synpo2, Syt14, Syt2, Syt5, Syt6, Sytl2, Szrd1, Tac1, Tacc1, Tada2b, Taf15, Taf7l, Tafa5, Tagln2, Tal1,
Tanc1, Tanc2, Tank, Tardbp, Tax1bp1, Tbc1d1, Tbc1d10b, Tbc1d20, Tbc1d5, Tbl1xr1, Tbx18, Tcaf1, Tcf21, Tcf7l2, Tead1, Tecpr1, Tent4a, Tent5a, Terf2, Tet1, Tex15, Tex19.1, Tfcp2l1, Tfe3, Tff2,
Tgfa, Tgm3, Tgm4, Th, Them4, Thrap3, Thsd4, Thsd7a, Tie1, Tlk1, Tlx1, Tm7sf3, Tmcc2, Tmem106b, Tmem115, Tmem120b, Tmem123, Tmem144, Tmem160, Tmem170b, Tmem198, Tmem204, Tmem223, Tmem229a, Tmem229b,
Tmem245, Tmem248, TMEM257, Tmem26, Tmem263, Tmem47, Tmem63c, Tmem79, Tmem86a, Tmem98, Tmtc1, Tmx4, Tnfaip1, Tnfaip3, Tnfaip8, Tnfrsf25, Tnfrsf8, Tnik, Tnks, Tnpo1, Tnrc18, Tnrc6b, Tns4, Tollip, Tom1l2,
Tomm20, Tpd52l2, Trabd, Traf3, Traf6, Tram2, Treml4, Trib1, Trim13, Trim25, Trim27, Trim32, Trim5, Trim6, Trim67, Trim7, Trim8, Trim9, Trip6, TRL-AAG2-3, Trmt10a, Tshz2, Tshz3, Tspan14, Tspan17,
Tspan31, Tspan9, Tspoap1, Tspyl5, TTC30A, TTC31, Ttc33, Ttc5, Ttc7, Ttc9, Ttll7, Ttpal, Ttyh3, Tubb2a, Tuft1, Tyro3, Ubac1, Ubap2, Ube2c, Ube2h, Ube2r2, Ube2z, Ubn2, Ubp1, Ubqlnl,
Ubr5, Ubtf, Ubxn1, Ucn, Ufl1, Ufm1, Umodl1, Unc13a, Unc13b, Unc45b, Uqcrq, Ush2a, Usp13, Usp19, Usp21, Usp47, Usp48, Usp51, UTP14C, Vamp1, Vangl1, Vangl2, Vapb, Vash2, Veph1,
Vgll2, Vgll3, Vkorc1, Vopp1, Vps13a, Vps26b, Vsnl1, Vsx2, Vwa5a, Wasf2, Wbp1l, Wdfy1, Wdr5b, Wdr82, Wdtc1, Wipf1, Wnt16, Wnt2b, Wnt7b, Wwp2, Xiap, Xirp1, Xkr5, Xpr1, Xxylt1,
Xylt1, Yod1, Ypel2, Ythdf2, Ythdf3, Ywhag, Ywhah, Zbtb11, Zbtb24, Zbtb39, Zbtb44, Zbtb45, Zbtb6, Zc3h12c, Zc3h6, Zcchc12, Zcchc14, Zcchc17, Zcchc24, Zdhhc22, Zdhhc5, Zdhhc7, Zfand6, Zfhx4, Zfp385a,
Zfp42, Zfp507, Zfp511, Zfp512, Zfp516, Zfp609, Zfp629, Zfp652, Zfp697, Zfp704, Zfp740, Zfp746, Zfp768, Zfp91, Zfpm1, Zfr, Zfyve27, Zhx1, Zic1, Zkscan2, Zmat4, Zmym3, ZNF25, ZNF282, ZNF3,
ZNF398, ZNF444, ZNF585B, ZNF780A, ZNF780B, ZNF862, Zranb1, Sp2, Zscan26, Zxdc
